Organism: Mus musculus
Source: Gene Ontology annotations
Aspect: biological process
Evidence codes: IEA electronic annotation

Genes annotated directly (1):
- Dguok (deoxyguanosine kinase): involved in, IEA

GO term: dAMP salvage
Any process which produces a dAMP from derivatives of it, without de novo synthesis.
Identifier: GO:0106383
Parent terms: is a dAMP biosynthetic process; is a purine deoxyribonucleotide salvage
